Organism: Homo sapiens
Source: HumanCyc, ConsensusPathDB

Genes (9):
- UAP1 (UDP-N-acetylglucosamine pyrophosphorylase 1)
- GNPNAT1 (glucosamine-phosphate N-acetyltransferase 1)
- GNPDA1 (glucosamine-6-phosphate deaminase 1)
- GPI (glucose-6-phosphate isomerase)
- GALE (UDP-galactose-4-epimerase)
- HKDC1 (hexokinase domain containing 1)
- GNPDA2 (glucosamine-6-phosphate deaminase 2)
- GCK (glucokinase)
- PGM3 (phosphoglucomutase 3)

Pathway: UDP-N-acetyl-D-galactosamine biosynthesis II
